Organism: Mus musculus
Source: Alliance of Genome Resources disease annotations
Evidence codes: IEA electronic annotation

Associated genes (1):
- Dync1h1 (dynein cytoplasmic 1 heavy chain 1): implicated via orthology, IEA based on DYN1 (Sce), DYNC1H1 (Hsa)

Disease: spinal muscular atrophy with lower extremity predominant 1
A spinal muscular atrophy with lower extremity predominance that has material basis in heterozygous mutation in the DYNC1H1 gene on chromosome 14q32.
Identifier: DOID:0070351
Synonyms: Kugelberg-Welander syndrome, autosomal dominant; lower extremity-predominant spinal muscular atrophy 1, autosomal dominant; proximal juvenile spinal muscular atrophy, autosomal dominant; SMA-LED; SMALED1; Spinal Muscular Atrophy, Childhood, Proximal, Autosomal Dominant
Parent terms: is a spinal muscular atrophy with lower extremity predominant
